microRNA set: PMP22
Species: Homo sapiens
Database: miEAA, miRTarBase mature

microRNAs (12):
hsa-miR-4648, hsa-miR-6778-5p, hsa-miR-4493, hsa-miR-1233-5p, hsa-miR-299-3p, hsa-miR-26b-5p, hsa-miR-605-3p, hsa-miR-122-5p, hsa-miR-4769-5p, hsa-miR-6126, hsa-miR-4765, hsa-miR-4654
